Compound: Angiotensin II, human
Species: Homo sapiens
Database: DSigDB
Evidence: text mining of abstracts

Genes named with it (193):
- KNG1: PMID 21937997, 22278624, 21321303, 22965712, 20814080, 20625318
- DUOX2 (dual oxidase 2): PMID 21644836, 21346766, 22189567, 21256551, 21189404, 22813854
- SMAD2: PMID 21858106, 24259498, 23890397, 22330342, 20052345, 22072105
- CAV3: PMID 23826745, 21670420, 21978755, 20585312, 20585312, 21172357
- FES: PMID 24041538, 24527834, 24527834, 20884373, 23180723, 23277274
- CCL4L2: PMID 23250918, 21106959, 22527942, 22056374, 24554076, 23940201
- PPT1: PMID 20346377, 23739345, 24164478, 22131936, 20668055, 23161624
- PNPLA3: PMID 20144069, 21358315, 19525020, 23426788, 24599011, 24621470
- AAA1: PMID 21796801, 22967986, 22503226, 22813854, 22539767, 20798360
- HBB: PMID 20057483, 22559034, 23804849, 23745307, 22759385, 22658321
- NPHS1: PMID 21625258, 23707238, 24647710, 21610512, 23108651, 24759991
- TAGLN: PMID 23236507, 21252156, 22798525, 21242463, 22896586, 20798360
- TNF (tumor necrosis factor): PMID 22223068, 22223068, 23691105, 22203735, 22645192, 21167013
- IRS4: PMID 24096771, 20079766, 20079766, 20384568, 21716329, 19879250
- FABP1: PMID 22926951, 23940201, 21921413, 21921413, 21525165, 21525165
- ASPA: PMID 24331060, 23324154, 24998254, 23894332, 24418158, 24418158
- OPTN: PMID 22039052, 24165975, 24164478, 20675894, 23225243, 24177601
- STAT3: PMID 21288138, 21586339, 20921429, 22405822, 22508831, 24614509
- NPPB (natriuretic peptide B): PMID 20952357, 25042267, 19884490, 20142028, 23064712, 20351561
- TRPC6 (transient receptor potential cation channel subfamily C member 6): PMID 23022034, 23826745, 21799177, 21821969, 21258036, 20660561
- IFT46: PMID 21496417, 23811449, 21733307, 21373947, 22613986, 22613986
- TIMP2: PMID 21719784, 24554076, 23829789, 23829789, 24692173, 20089675
- RHO: PMID 21486796, 19758401, 21599836, 22359566, 22374305, 21755314
- JPT1: PMID 23087364, 23707238, 21672428, 22319521, 24358274, 22952000
- NFKB2: PMID 21054405, 23457503, 24244341, 20157054, 23337518, 24184051
- LDHA: PMID 21050477, 20926686, 24705171, 20718738, 21320264, 23648312
- EPHB2: PMID 22095949, 24982885, 23823979, 20423617, 20026366, 20562518
- APLNR: PMID 22655211, 21412239, 22935142, 22935142, 22796316, 22796316
- ACE: PMID 21494840, 20546407, 23094882, 22286715, 24423970, 23465039
- ALB (albumin): PMID 23113241, 22533496, 23467203, 22679900, 23282620, 21709422
- VCAM1: PMID 21263125, 23233095, 23233095, 21310411, 20671240, 23219836
- CPQ: PMID 23219939, 23724017, 21401609, 23176220, 24092640, 24892514
- PTGS1: PMID 20194308, 21606076, 22371360, 24223202, 24223202, 22406532
- NR3C2: PMID 21224029, 20703958, 23596862, 23364339, 21905943, 21282553
- MAP3K1: PMID 21449976, 22026649, 22634504, 23343134, 23453973, 23626478
- ACKR5 (atypical chemokine receptor 5): PMID 22926951, 23233095, 23731726, 20650893, 20863781, 19996062
- TAOK1: PMID 23457503, 21318332, 22106405, 20212283, 20202224, 24968831
- NCF1: PMID 20186128, 24191281, 22798525, 20954139, 22319452, 21537828
- PRDX2: PMID 20153783, 21282559, 21525790, 24063296, 21663700, 21613610
- SHBG: PMID 22728903, 21386706, 22080223, 21346625, 20512447, 22080225
- AURKB: PMID 22046052, 21249217, 23547034, 22490446, 23731190, 21568894
- EPHX1: PMID 23039246, 21078594, 19847158, 21423396, 24471737, 24843165
- NCF2: PMID 20815778, 20651822, 22428589, 22200414, 21270817, 21381899
- KRT10: PMID 20460106, 21220702, 21791198, 21670420, 21542804, 22193384
- F9: PMID 21220408, 24161824, 21602471, 24568153, 24063193, 23468322
- RPL22: PMID 21763394, 23476748, 20977208, 24471429, 24913940, 22461301
- AGTR2: PMID 22442002, 22884921, 23174758, 23207895, 23012807, 19907343
- DIANPH: PMID 21143171, 22441185, 20352458, 22462526, 23956234, 23653011
- RNASEH2A: PMID 22399333, 20662827, 20075153, 23173261, 21436601, 21030269
- GCG: PMID 24927417, 24416433, 24416433, 23658831, 22826029, 20811039
- ADM: PMID 21160482, 20172006, 20351561, 22100352, 23865358, 22673132
- DHFR: PMID 24558445, 20157049, 22068868, 22083158, 22467312, 24603314
- KRIT1: PMID 20146480, 21282559, 21063092, 25048017, 21325494, 24076179
- MAS1: PMID 23541316, 23884911, 23755216, 24379697, 23176220, 22647832
- CBL: PMID 20460106, 20854846, 21940269, 23117547, 21143167, 23176218
- BMP4: PMID 23248151, 23038772, 23747723, 23747723, 21921470, 20186146
- SLC9A1: PMID 21063092, 24026042, 24076179, 24076179, 25020553, 23800993
- CSF2: PMID 24091850, 23816375, 22613545, 22613545, 24661079, 20370487
- INS: PMID 22965712, 20026758, 24050270, 22188707, 20299488, 21401609
- DDAH2: PMID 20837884, 23110194, 23834755, 23834755, 20417517, 20417517
- PRSS3: PMID 23069634, 21094392, 24585097, 23754456, 23430254, 22395404
- IGFBP1 (insulin like growth factor binding protein 1): PMID 22276172, 22276172, 23626478, 22359905, 24465768, 24465768
- KDR: PMID 20620502, 23273598, 21654754, 22573121, 22573121, 21941528
- CD34: PMID 23038772, 21572015, 21654754, 22573121, 21941528, 21931640
- DDR2 (discoidin domain receptor tyrosine kinase 2): PMID 22428523, 24016839, 24623277, 23977975, 20167931, 21252698
- SLC2A4: PMID 22814999, 20524779, 22100841, 23238297, 23012809, 20383279
- NUP214: PMID 20514436, 21212001, 20172338, 25020553, 20590696, 21931640
- CYBB: PMID 23425706, 21595630, 22267242, 20592755, 20186128, 20186128
- MXD3: PMID 20599907, 20973927, 23782924, 22574112, 19887897, 22237801
- ROS1: PMID 21226261, 23054367, 21595630, 22072715, 21644836, 21747985
- GCH1: PMID 23018241, 23608099, 20097214, 23726047, 23747572, 24036592
- SIRT1: PMID 23000914, 21987107, 23826814, 21118843, 23430617, 24270982
- KCTD11 (potassium channel tetramerization domain containing 11): PMID 22074431, 21622266, 20515797, 23277024, 23782994, 19893565
- MMP14: PMID 24416421, 19719752, 20352235, 22484619, 21641389, 24161906
- TP53: PMID 22561451, 22072715, 23515840, 21468560, 21281454, 21281454
- PCNA: PMID 22289531, 21622819, 21607627, 23888175, 21672428, 20881940
- CXXC1: PMID 23713944, 21747998, 23466073, 21403641, 21028999, 23334241
- AGTRAP: PMID 23176217, 20685825, 20231526, 22435829, 23529167, 23844607
- PITX1 (paired like homeodomain 1): PMID 22283779, 20100497, 24500142, 20497421, 23203253, 21200116
- BEST1: PMID 20502415, 19879009, 22521158, 21421598, 22427171, 21733022
- CSF2RA: PMID 23219939, 23441479, 23441479, 24177599, 21616096, 21616096
- CYBA: PMID 21963563, 21528437, 20651822, 19625761, 21844822, 22421905
- FN1 (fibronectin 1): PMID 24718590, 22802110, 23772491, 21694942, 22287496, 21607627
- MMP9: PMID 23800500, 23007623, 22508831, 24204720, 20423617, 20675958
- SGSM3: PMID 22359566, 22164328, 21371487, 21811470, 21253520, 20692267
- ABCA1: PMID 21367658, 20388488, 23476748, 20075153, 24471429, 21665960
- FGF13: PMID 23600527, 21108934, 21108934, 20696821, 24827991, 24827991
- EGF: PMID 23277024, 20687230, 21062747, 22095949, 24126173, 21252698
- EDNRA: PMID 24855055, 23171921, 23528515, 23091284, 23918994, 23277455
- IGLL1: PMID 23111329, 20705793, 22243442, 22641971, 20104940, 22377790
- LEP: PMID 20592755, 24592306, 22527934, 23260431, 20051852, 21067508
- F3: PMID 22886473, 23414567, 20798130, 22378310, 22817879, 24572913
- MPO: PMID 21054493, 20530293, 24420847, 24749959, 21292788, 23060470
- ITLN1: PMID 23198998, 20332185, 22527949, 23354398, 23573917, 21134900
- EGFR: PMID 20388488, 22291909, 22260839, 21199998, 24568153, 21371487
- ZNF234 (zinc finger protein 234): PMID 23535568, 22113169, 20181798, 21600882, 21914770, 24695083
- MYC: PMID 20662827, 20662827, 25020551, 21031628, 22306243, 23509080
- PTH: PMID 21406096, 23363941, 22517117, 23226566, 22378310, 24979301
- POMC: PMID 22965712, 23580147, 21862725, 24305248, 23892268, 24169551
- HESX1: PMID 22291909, 24039778, 20585312, 20975033, 23791669, 23860036
- PRRT2: PMID 24220548, 21744071, 20887709, 19797427, 22928034, 24023727
- TBL1XR1: PMID 22836386, 23211679, 21394088, 23174180, 25020653, 24033947
- CYP2C8: PMID 22742403, 20392230, 23446230, 24719135, 20805442, 20439821
- CDH2: PMID 24718590, 21906468, 20554647, 21720156, 21285403, 24078639
- SERPINB2: PMID 20042458, 21610512, 21610512, 21967026, 24106831, 21814211
- VDR (vitamin D receptor): PMID 23054367, 23054367, 22267242, 22648128, 21543024, 20392230
- MEOX2: PMID 21753805, 21753805, 22971844, 21419746, 24262797, 21071431
- PPARG (peroxisome proliferator activated receptor gamma): PMID 22442002, 20501694, 24642982, 20460106, 23772491, 22170435
- APLN: PMID 22655211, 20036246, 21412239, 22935142, 21161354, 22796316
- PTK2: PMID 22523556, 22120166, 22120166, 22887358, 24725506, 20705914
- IL10: PMID 19854435, 23889691, 23691105, 20935205, 23908246, 21493813
- ADCY8: PMID 21029011, 23139827, 23424239, 22203736, 22710646, 23661707
- PTK2B: PMID 21912702, 24177599, 20299462, 21914461, 22896586, 23264539
- CYCS: PMID 20926686, 23174997, 23391902, 22808054, 21102479, 20739391
- ADAM17: PMID 24454948, 23688779, 23720309, 21172357, 21079048, 23624786
- JAK2: PMID 21586339, 21354995, 23389452, 20098430, 20921429, 21282559
- ATP6AP2: PMID 23012791, 19759061, 22647832, 22517117, 21795644, 21659414
- MAPK14: PMID 24244341, 22395404, 20202224, 20202224, 20202224, 20667471
- AGTR1: PMID 21303953, 20347904, 21358416, 23176214, 22561451, 23532469
- CPB1: PMID 23250721, 24303937, 19945059, 22773773, 20169056, 21298576
- ACE2: PMID 22289845, 19948988, 19948986, 22777933, 22164327, 22101031
- CDK20: PMID 23211679, 20600928, 20801892, 24520397, 24064301, 20495822
- PPP1R12A: PMID 23123644, 23123644, 24161910, 20590592, 20590592, 24033945
- COX8C: PMID 21945423, 22120166, 22371360, 19887897, 22406532, 24632094
- CXCL12: PMID 23731726, 24854648, 20733007, 24095923, 20493167, 24834915
- GPX1: PMID 20186128, 21054405, 21352808, 20815778, 23658831, 21914371
- IL27 (interleukin 27): PMID 23108651, 20038749, 20038749, 21292406, 23685554, 23685554
- SLC7A1: PMID 20818072, 21295034, 20186128, 22164328, 20965209, 21076237
- NONO: PMID 20153783, 21763394, 20371731, 23678024, 23029101, 20233688
- CCN2: PMID 24296617, 23044205, 21576830, 19793108, 21541658, 23254997
- ROCK1: PMID 23774254, 21354995, 23044205, 23123644, 22863926, 23344570
- CYSLTR2: PMID 23092879, 20960166, 22319643, 22538956, 21540834, 20558762
- REG3A: PMID 22378773, 23584256, 24355101, 23746952, 24661079, 23161624
- CACNA1S: PMID 23537646, 24312751, 21340439, 21525790, 21963429, 20520612
- PRCP: PMID 23930947, 21282553, 20196496, 21406096, 22138610, 19816043
- BDNF-AS: PMID 23174180, 23601050, 22948091, 21704983, 23747572, 20181798
- HSD17B4 (hydroxysteroid 17-beta dehydrogenase 4): PMID 20512447, 24465413, 23736818, 22410289, 22425794, 20334448
- ICAM1: PMID 22972429, 24882646, 23250918, 21705470, 21755314, 22056374
- IL1B (interleukin 1 beta): PMID 20304959, 19996062, 20231290, 19769609, 20147609, 20231525
- CASP3: PMID 22349383, 20926686, 21160482, 21586345, 25056788, 24126381
- FGF23: PMID 22517117, 24031129, 23465500, 23942553, 21532117, 23652549
- SLC9A7: PMID 22952281, 21282559, 24076179, 24076179, 21593187, 21593187
- AKR1B1: PMID 21753145, 22354928, 23190210, 24826803, 20376891, 23720309
- CALCA: PMID 23018241, 20346377, 20823676, 20545208, 20375903, 20814003
- ATP8A2 (ATPase phospholipid transporting 8A2): PMID 21321307, 21856818, 23298811, 22083304, 20206183, 24502693
- PTPRC: PMID 23928493, 21572015, 23547238, 20177736, 25020349, 22913887
- HFE: PMID 23044205, 21224531, 20807797, 22479572, 23243430, 24725506
- MTOR (mechanistic target of rapamycin kinase): PMID 24768585, 23435457, 21720156, 21414972, 20446783, 21251543
- WDR77: PMID 22619620, 23792040, 24064301, 23742186, 23354398, 24445059
- MAPK3 (mitogen-activated protein kinase 3): PMID 21788072, 22399333, 20808802, 22289531, 22289531, 22025376
- PLXNA3: PMID 21555659, 21870332, 21167013, 22658321, 24255896, 23136031
- LNPEP: PMID 19660563, 19907343, 24913940, 24913940, 22734606, 20086056
- HK1: PMID 23362199, 22287496, 21736602, 23176219, 24759141, 22679278
- AGT: PMID 20828629, 20927107, 22581747, 19942443, 22132338, 20357049
- TRAF3 (TNF receptor associated factor 3): PMID 19996063, 21596565, 23724017, 22461301, 23336117, 23500679
- ACP2: PMID 24787922, 22253889, 23488800, 22075205, 23326349, 20453075
- PGP: PMID 24099770, 22493900, 22527949, 20478903, 21597004, 25087562
- DECR1: PMID 22184329, 21263125, 20404214, 23248151, 20592755, 20583976
- SMAD9: PMID 23894614, 23207693, 23761400, 22330342, 20973927, 19719752
- CMA1: PMID 20307688, 21249217, 22089109, 22125313, 24633843, 20335650
- HSD11B1: PMID 22972429, 24573015, 23077501, 22836513, 22851943, 20177736
- NFKB1: PMID 20231290, 19997078, 23219836, 19911002, 23154814, 20202224
- TRAPPC9: PMID 23806842, 21690481, 20400218, 24817929, 23412424, 22378310
- GJA1 (gap junction protein alpha 1): PMID 23361078, 23361078, 21670990, 21193236, 21193236, 22182986
- ISYNA1: PMID 21054493, 21963832, 20575395, 21622137, 21148769, 19926873
- BCL2: PMID 24178239, 21376258, 21586345, 23174997, 22776205, 23994555
- SOD1: PMID 20575395, 22682001, 24035938, 24726243, 22953857, 24287563
- ANG: PMID 22696574, 21753145, 20147604, 20501694, 20562338, 21832208
- CCR2: PMID 23731726, 21282555, 22527942, 21572015, 23790735, 21099231
- VEGFA: PMID 24829922, 24829922, 21050477, 24416421, 22581182, 21896938
- PHETA1: PMID 23386599, 23816468, 20380732, 21841463, 22280799, 21929289
- EDN1: PMID 21646601, 23425706, 21747998, 21747998, 21576625, 20075153
- ZNF273: PMID 20687230, 24213113, 24213113, 21450123, 22469867, 21175613
- AQP2: PMID 21325494, 21325494, 21325494, 24590923, 24590923, 22587908
- POLD4: PMID 20082609, 24191281, 24020123, 20175653, 22387269, 20231526
- TLR4: PMID 20231290, 21503626, 21497747, 24155898, 24155898, 24101669
- SETD2: PMID 21896938, 24623277, 20660157, 20881940, 22492942, 23778187
- AWAT2: PMID 21858106, 24817929, 24558445, 21606076, 22182843, 23446230
- RAPGEF5: PMID 23204444, 21406191, 23835910, 20347339, 24281047, 20512447
- SLC25A20: PMID 21321307, 22067210, 22949534, 22546854, 23236834, 23116057
- RASGRF1: PMID 20926686, 23044624, 20086056, 20446597, 24298267, 24621470
- BDKRB2: PMID 23362199, 22880127, 20065150, 23957374, 24921004, 24462918
- HMOX1 (heme oxygenase 1): PMID 22518299, 22518299, 21352808, 20065159, 22164328, 23779049
- HEBP1: PMID 21245055, 22990325, 21357516, 23619404, 22739212, 23028668
- IRF6: PMID 22009550, 25042922, 20304959, 22342485, 21769868, 22817879
- IL6: PMID 19525020, 22342485, 23617205, 23617205, 20863781, 19996062
- MAPK8: PMID 21814216, 24777975, 24777975, 20061544, 21641389, 24728465
- CYGB: PMID 24169551, 23446230, 24719135, 21199991, 20433684, 20805442
- PLAT: PMID 23884911, 21610512, 21967026, 21967026, 19825910, 21179101
- PTEN: PMID 22072715, 22357537, 22431733, 21670418, 23860036, 22887358
- RAC1: PMID 20332185, 21131638, 22440899, 23832326, 23640485, 22580124
- NOX4: PMID 21054405, 22452317, 24433500, 22808054, 23516464, 22966006
- MMP2 (matrix metallopeptidase 2): PMID 21088250, 21088250, 21054405, 24416421, 21203566, 23959951
